Organism: Homo sapiens
Source: miEAA, GO Annotations indirect mature

microRNAs (491):
hsa-miR-6083 hsa-miR-548ai hsa-miR-503-5p hsa-miR-3916 hsa-miR-4430 hsa-miR-590-3p hsa-miR-493-5p hsa-miR-5089-5p hsa-miR-3908 hsa-miR-146b-3p hsa-miR-488-3p hsa-miR-1199-5p hsa-miR-1207-5p hsa-miR-425-3p hsa-miR-641 hsa-miR-1295b-5p hsa-miR-193a-3p hsa-miR-6831-5p hsa-miR-622 hsa-miR-3660 hsa-miR-6893-5p hsa-miR-429 hsa-let-7i-5p hsa-miR-6511a-5p hsa-miR-577
hsa-miR-5699-3p hsa-miR-6130 hsa-miR-4421 hsa-miR-581 hsa-miR-4255 hsa-miR-4697-5p hsa-miR-4763-3p hsa-miR-552-5p hsa-miR-6895-5p hsa-miR-1260a hsa-miR-1260b hsa-miR-6758-3p hsa-miR-4455 hsa-miR-7153-5p hsa-miR-1252-3p hsa-miR-4458 hsa-miR-643 hsa-miR-576-3p hsa-miR-4441 hsa-miR-7852-3p hsa-miR-592 hsa-miR-6836-5p hsa-miR-5681a hsa-miR-4499 hsa-miR-3928-3p
hsa-miR-1298-5p hsa-miR-3612 hsa-miR-4482-5p hsa-miR-15b-3p hsa-miR-373-3p hsa-miR-4514 hsa-miR-4649-5p hsa-miR-6510-5p hsa-miR-519b-5p hsa-miR-486-3p hsa-miR-3682-5p hsa-miR-6859-5p hsa-miR-5580-3p hsa-miR-24-3p hsa-miR-143-3p hsa-miR-4703-5p hsa-miR-6124 hsa-miR-548ax hsa-miR-665 hsa-miR-6748-3p hsa-miR-6806-5p hsa-miR-4714-3p hsa-miR-7152-5p hsa-miR-193b-3p hsa-miR-4265
hsa-miR-200c-3p hsa-miR-208b-3p hsa-miR-188-3p hsa-miR-6768-5p hsa-miR-744-5p hsa-miR-3689d hsa-miR-501-3p hsa-miR-4695-5p hsa-miR-555 hsa-miR-1255b-2-3p hsa-miR-3688-5p hsa-miR-520c-5p hsa-miR-3646 hsa-miR-568 hsa-miR-511-5p hsa-miR-1225-3p hsa-miR-374b-5p hsa-miR-449b-5p hsa-miR-297 hsa-miR-4451 hsa-miR-362-3p hsa-miR-4524a-5p hsa-miR-548ag hsa-miR-6883-5p hsa-miR-7973
hsa-miR-4677-5p hsa-miR-3924 hsa-miR-4296 hsa-miR-500a-5p hsa-miR-523-5p hsa-miR-4795-3p hsa-miR-3912-5p hsa-miR-4728-5p hsa-miR-4510 hsa-miR-377-3p hsa-miR-4526 hsa-miR-6838-5p hsa-miR-519a-5p hsa-miR-6751-3p hsa-miR-4509 hsa-miR-5090 hsa-miR-216b-5p hsa-miR-3121-5p hsa-miR-1284 hsa-miR-1976 hsa-miR-5591-3p hsa-miR-5047 hsa-miR-218-5p hsa-miR-7847-3p hsa-miR-1909-3p
hsa-miR-3153 hsa-miR-499b-5p hsa-miR-5197-5p hsa-miR-765 hsa-miR-8087 hsa-miR-6815-3p hsa-miR-3691-3p hsa-miR-335-3p hsa-miR-331-3p hsa-miR-3201 hsa-miR-181b-5p hsa-miR-324-5p hsa-miR-4766-3p hsa-miR-125b-2-3p hsa-miR-4739 hsa-miR-5693 hsa-miR-4528 hsa-miR-181a-5p hsa-miR-5196-5p hsa-miR-6502-3p hsa-miR-5692a hsa-miR-376a-3p hsa-miR-3688-3p hsa-miR-4692 hsa-miR-329-3p
hsa-miR-4488 hsa-miR-411-3p hsa-miR-6880-5p hsa-miR-125a-5p hsa-miR-548au-3p hsa-miR-4756-5p hsa-miR-4659b-3p hsa-miR-2277-5p hsa-miR-3651 hsa-miR-660-5p hsa-miR-3184-5p hsa-miR-1233-3p hsa-let-7f-5p hsa-miR-3652 hsa-miR-4640-5p hsa-miR-1264 hsa-miR-6830-3p hsa-miR-1910-3p hsa-miR-1205 hsa-miR-4257 hsa-miR-199b-5p hsa-miR-6847-5p hsa-miR-4652-5p hsa-miR-106a-5p hsa-miR-4738-3p
hsa-miR-548ba hsa-miR-4533 hsa-miR-4790-3p hsa-miR-200b-3p hsa-miR-4303 hsa-miR-4659a-3p hsa-miR-587 hsa-miR-3125 hsa-miR-603 hsa-miR-8065 hsa-miR-5195-3p hsa-miR-4289 hsa-miR-518e-5p hsa-miR-6804-5p hsa-miR-6079 hsa-miR-4744 hsa-miR-130a-5p hsa-let-7g-5p hsa-miR-3927-3p hsa-miR-1257 hsa-miR-363-5p hsa-miR-1244 hsa-miR-181c-5p hsa-miR-519c-3p hsa-miR-122-5p
hsa-miR-4777-5p hsa-miR-379-3p hsa-miR-646 hsa-miR-4330 hsa-miR-375-3p hsa-miR-5701 hsa-miR-6740-3p hsa-miR-6128 hsa-miR-518d-5p hsa-miR-6780b-5p hsa-miR-6794-5p hsa-miR-4281 hsa-miR-4269 hsa-miR-1185-1-3p hsa-miR-17-3p hsa-miR-4779 hsa-miR-3179 hsa-miR-548ah-5p hsa-miR-7151-3p hsa-miR-380-3p hsa-miR-107 hsa-miR-20a-5p hsa-miR-3942-5p hsa-miR-4322 hsa-miR-4747-5p
hsa-miR-4725-3p hsa-miR-519b-3p hsa-miR-3173-3p hsa-miR-3915 hsa-miR-5000-3p hsa-miR-3122 hsa-miR-1912-3p hsa-miR-6750-3p hsa-miR-519c-5p hsa-miR-888-5p hsa-miR-154-5p hsa-miR-3158-5p hsa-miR-6810-5p hsa-miR-6873-5p hsa-miR-8485 hsa-miR-6722-5p hsa-miR-1250-3p hsa-miR-1266-5p hsa-miR-892b hsa-miR-4428 hsa-miR-5583-5p hsa-miR-873-3p hsa-let-7e-5p hsa-let-7c-5p hsa-miR-6739-5p
hsa-miR-21-5p hsa-miR-149-3p hsa-miR-4270 hsa-miR-6809-5p hsa-miR-3664-3p hsa-miR-6785-5p hsa-miR-940 hsa-miR-29b-3p hsa-miR-6129 hsa-miR-6722-3p hsa-miR-4660 hsa-miR-5093 hsa-miR-4517 hsa-miR-513c-3p hsa-miR-7106-5p hsa-miR-4801 hsa-miR-448 hsa-miR-5582-5p hsa-miR-511-3p hsa-miR-184 hsa-miR-4465 hsa-miR-6127 hsa-miR-522-5p hsa-miR-4748 hsa-miR-4266
hsa-miR-4307 hsa-miR-875-3p hsa-miR-6088 hsa-miR-3130-5p hsa-miR-6513-3p hsa-miR-106a-3p hsa-miR-4732-3p hsa-miR-4701-3p hsa-miR-548ao-5p hsa-miR-1294 hsa-miR-3662 hsa-miR-101-5p hsa-miR-6132 hsa-miR-27a-3p hsa-miR-4725-5p hsa-miR-4789-5p hsa-miR-582-3p hsa-miR-501-5p hsa-miR-186-5p hsa-miR-1321 hsa-miR-3182 hsa-miR-4436a hsa-miR-103a-3p hsa-let-7d-5p hsa-miR-624-3p
hsa-miR-6783-5p hsa-miR-3150b-3p hsa-miR-376b-3p hsa-miR-497-5p hsa-miR-216a-5p hsa-miR-502-3p hsa-miR-4474-3p hsa-miR-499a-5p hsa-miR-4438 hsa-miR-146a-5p hsa-miR-1825 hsa-miR-26b-5p hsa-miR-1271-5p hsa-miR-5011-5p hsa-miR-602 hsa-miR-15a-5p hsa-miR-1237-5p hsa-miR-888-3p hsa-miR-4518 hsa-miR-17-5p hsa-miR-484 hsa-miR-6729-5p hsa-miR-1184 hsa-miR-4476 hsa-miR-4716-3p
hsa-miR-3657 hsa-let-7f-2-3p hsa-miR-2116-5p hsa-miR-26a-5p hsa-miR-6808-5p hsa-miR-221-3p hsa-miR-3941 hsa-let-7a-2-3p hsa-miR-3617-5p hsa-miR-1224-3p hsa-miR-16-5p hsa-miR-1262 hsa-miR-133a-3p hsa-miR-519a-3p hsa-miR-4770 hsa-miR-4789-3p hsa-miR-6775-5p hsa-miR-423-5p hsa-miR-34c-5p hsa-miR-31-5p hsa-miR-5683 hsa-miR-526b-3p hsa-miR-6730-5p hsa-miR-4432 hsa-miR-3169
hsa-miR-3684 hsa-miR-202-3p hsa-miR-1305 hsa-miR-7156-5p hsa-miR-4670-3p hsa-miR-4500 hsa-miR-424-5p hsa-miR-570-3p hsa-miR-3144-5p hsa-miR-4742-5p hsa-miR-23c hsa-miR-223-5p hsa-miR-6504-3p hsa-miR-374a-5p hsa-miR-4316 hsa-miR-6745 hsa-miR-8084 hsa-miR-6758-5p hsa-miR-1301-3p hsa-miR-503-3p hsa-miR-2467-3p hsa-miR-1297 hsa-miR-4672 hsa-miR-6074 hsa-miR-4495
hsa-miR-4778-3p hsa-miR-8076 hsa-miR-195-5p hsa-miR-4279 hsa-miR-23b-3p hsa-miR-4524b-5p hsa-miR-3184-3p hsa-miR-3609 hsa-miR-6851-5p hsa-miR-526a-5p hsa-miR-34a-5p hsa-miR-96-5p hsa-miR-6754-5p hsa-miR-335-5p hsa-miR-934 hsa-miR-1-3p hsa-miR-1185-2-3p hsa-miR-93-5p hsa-miR-650 hsa-miR-1296-3p hsa-miR-3668 hsa-miR-3148 hsa-miR-6715b-5p hsa-miR-1299 hsa-miR-6771-5p
hsa-miR-3191-3p hsa-miR-6733-5p hsa-miR-491-5p hsa-miR-4716-5p hsa-miR-4796-3p hsa-miR-378a-3p hsa-miR-1229-5p hsa-miR-567 hsa-miR-4273 hsa-miR-625-5p hsa-miR-98-5p hsa-miR-6832-5p hsa-miR-613 hsa-miR-1225-5p hsa-miR-766-5p hsa-miR-589-5p hsa-miR-644a hsa-miR-210-3p hsa-miR-548c-3p hsa-miR-1827 hsa-miR-148b-3p hsa-miR-570-5p hsa-miR-106b-5p hsa-miR-4711-3p hsa-miR-23a-3p
hsa-miR-513a-3p hsa-miR-6721-5p hsa-let-7c-3p hsa-miR-582-5p hsa-miR-4784 hsa-miR-18a-3p hsa-miR-4726-5p hsa-miR-145-5p hsa-miR-6891-5p hsa-miR-323a-3p hsa-let-7b-5p hsa-miR-5583-3p hsa-miR-891a-3p hsa-miR-146b-5p hsa-miR-3202 hsa-miR-548e-5p hsa-miR-615-3p hsa-miR-5700 hsa-miR-139-3p hsa-miR-6743-5p hsa-miR-4464 hsa-miR-4699-3p hsa-miR-125b-5p hsa-let-7g-3p hsa-miR-182-5p
hsa-miR-6133 hsa-miR-32-3p hsa-miR-205-5p hsa-miR-27b-3p hsa-miR-4669 hsa-miR-7161-3p hsa-miR-4688 hsa-miR-6856-5p hsa-miR-29a-5p hsa-miR-197-3p hsa-miR-15b-5p hsa-miR-190a-3p hsa-miR-2117 hsa-miR-6736-5p hsa-miR-4731-3p hsa-miR-6807-5p hsa-miR-203b-3p hsa-miR-3129-3p hsa-miR-22-5p hsa-miR-6805-5p hsa-miR-206 hsa-miR-4775 hsa-miR-519d-3p hsa-miR-3185 hsa-miR-199a-5p
hsa-miR-208a-3p hsa-miR-3606-3p hsa-miR-518f-5p hsa-miR-562 hsa-miR-3074-5p hsa-miR-5697 hsa-miR-449a hsa-let-7a-5p hsa-miR-1537-3p hsa-miR-488-5p hsa-miR-20b-5p hsa-miR-4705 hsa-miR-6876-5p hsa-miR-3156-3p hsa-miR-4271 hsa-miR-181d-5p

microRNA set: reactive oxygen species metabolic process (GO:0072593)
